GO term: lysosomal lumen
Species: Macaca mulatta
Database: Gene Ontology annotations
Description: The volume enclosed within the lysosomal membrane.
Identifier: GO:0043202
Parent terms: is a vacuolar lumen; part of lysosome
Child terms with annotated genes: endolysosome lumen (2)
Aspect: cellular component
Evidence codes: IBA biological aspect of ancestor; IEA electronic annotation

Genes annotated directly (4):
- LGMN (legumain): is active in, IBA; IEA
- IDS (iduronate 2-sulfatase): located in, IEA | is active in, IEA
- RNASET2 (ribonuclease T2): located in, IEA | is active in, IEA
- PLD3 (phospholipase D family member 3): located in, IEA | is active in, IEA

Genes annotated directly: located in, IEA (24):
ACAN ACP2 BCAN EPDR1 FASLG GBA1 GPC1 GPC2 GPC3 GPC4 GPC5 GPC6 HEXA HEXB IDUA MAN2B1 NCAN NEU1 NEU4 NSG1 PDGFRB SCARB2 SNRNP70 VCAN

Genes annotated directly: is active in, IEA (4):
NAGLU, NPC2, MAN2B2, SGSH

Further genes annotated to more specific terms (2):
- CTSS (cathepsin S)
- CTSK (cathepsin K)
